Organism: Homo sapiens
Source: Harmonizome dataset GeneRIF Biological Term Annotations
Set type: biological term
Association: gene-biological term associations from literature-supported statements describing functions of genes
Measurement: association by literature curation

Genes (62):
- TNXB (tenascin XB)
- COL17A1 (collagen type XVII alpha 1 chain)
- FRZB (frizzled related protein)
- PAM16 (presequence translocase associated motor 16)
- ACVR1 (activin A receptor type 1)
- FGF2 (fibroblast growth factor 2)
- TBXT (T-box transcription factor T)
- FGFR3 (fibroblast growth factor receptor 3)
- STAT3 (signal transducer and activator of transcription 3)
- BMP2 (bone morphogenetic protein 2)
- SPP1 (secreted phosphoprotein 1)
- FMOD (fibromodulin)
- IL15RA (interleukin 15 receptor subunit alpha)
- NKX3-2 (NK3 homeobox 2)
- CCN6 (cellular communication network factor 6)
- MMP13 (matrix metallopeptidase 13)
- SLC26A2 (solute carrier family 26 member 2)
- GNAS (GNAS complex locus)
- SP7 (Sp7 transcription factor)
- CTNNB1 (catenin beta 1)
- BMP4 (bone morphogenetic protein 4)
- GPC6 (glypican 6)
- SMURF2 (SMAD specific E3 ubiquitin protein ligase 2)
- TRPV4 (transient receptor potential cation channel subfamily V member 4)
- LEPR (leptin receptor)
- TSHR (thyroid stimulating hormone receptor)
- VDR (vitamin D receptor)
- TGFBR2 (transforming growth factor beta receptor 2)
- FLNB (filamin B)
- CFH (complement factor H)
- LTF (lactotransferrin)
- SRA1 (steroid receptor RNA activator 1)
- KLF5 (KLF transcription factor 5)
- TNC (tenascin C)
- MMP9 (matrix metallopeptidase 9)
- POSTN (periostin)
- P2RY1 (purinergic receptor P2Y1)
- CXCL8 (C-X-C motif chemokine ligand 8)
- PTCH1 (patched 1)
- VKORC1 (vitamin K epoxide reductase complex subunit 1)
- TGFB1 (transforming growth factor beta 1)
- IFNG (interferon gamma)
- TNFAIP6 (TNF alpha induced protein 6)
- ACAN (aggrecan)
- HSPG2 (heparan sulfate proteoglycan 2)
- FGF18 (fibroblast growth factor 18)
- BID (BH3 interacting domain death agonist)
- BGN (biglycan)
- COL6A1 (collagen type VI alpha 1 chain)
- RUNX2 (RUNX family transcription factor 2)
- IHH (Indian hedgehog signaling molecule)
- GJA1 (gap junction protein alpha 1)
- MIR140 (microRNA 140)
- SOX9 (SRY-box transcription factor 9)
- ADRB2 (adrenoceptor beta 2)
- ENPP1 (ectonucleotide pyrophosphatase/phosphodiesterase 1)
- CHUK (component of inhibitor of nuclear factor kappa B kinase complex)
- TLR4 (toll like receptor 4)
- IKBKB (inhibitor of nuclear factor kappa B kinase subunit beta)
- LEP (leptin)
- FGFR2 (fibroblast growth factor receptor 2)
- INPPL1 (inositol polyphosphate phosphatase like 1)

Gene list: ossification
The formation of bone or of a bony substance, or the conversion of fibrous tissue or of cartilage into bone or a bony substance. (Gene Ontology, GO_0001503)
